bacterial gastritis
Homo sapiens, Rat Genome Database disease ontology annotations

A gastritis that involves inflammation of the stomach lining caused by bacteria. The disease has symptom abdominal pain, has symptom indigestion, has symptom ulcer formation, has symptom abdominal bloating, has symptom nausea and has symptom vomiting.

Identifier: DOID:4033
Parent terms: is a bacterial infectious disease; is a gastritis
Evidence codes: IAGP association of genotype and phenotype; IEP expression pattern

Genes annotated directly (6):
- CXCL8 (C-X-C motif chemokine ligand 8): susceptibility, IAGP PMID:31522447
- IL32 (interleukin 32): exacerbates, IEP PMID:24633341
- JAK2 (Janus kinase 2): IEP PMID:24718681
- MIR146A (microRNA 146a): IEP PMID:30535468
- MIR375 (microRNA 375): IEP PMID:24718681
- TREM1 (triggering receptor expressed on myeloid cells 1): IEP PMID:18321350
